UBE2S
Homo sapiens, miEAA, miRTarBase mature

microRNAs (48):
hsa-miR-1249-5p hsa-miR-1303 hsa-miR-1321 hsa-miR-149-3p hsa-miR-149-5p hsa-miR-16-5p hsa-miR-17-5p hsa-miR-1825 hsa-miR-3170 hsa-miR-3190-3p hsa-miR-32-3p hsa-miR-3202 hsa-miR-324-5p hsa-miR-34a-5p hsa-miR-371b-3p hsa-miR-377-5p hsa-miR-4313 hsa-miR-4443 hsa-miR-4510 hsa-miR-4524a-3p hsa-miR-4533 hsa-miR-4728-5p hsa-miR-4739 hsa-miR-4756-5p hsa-miR-4768-3p
hsa-miR-4797-5p hsa-miR-484 hsa-miR-486-5p hsa-miR-5572 hsa-miR-5692a hsa-miR-571 hsa-miR-6086 hsa-miR-6127 hsa-miR-6129 hsa-miR-6130 hsa-miR-6133 hsa-miR-615-5p hsa-miR-6515-5p hsa-miR-6737-5p hsa-miR-6785-5p hsa-miR-6797-5p hsa-miR-6812-5p hsa-miR-6819-5p hsa-miR-6855-5p hsa-miR-6883-5p hsa-miR-7704 hsa-miR-7848-3p hsa-miR-92a-1-5p
